# zinc ion import across plasma membrane

Organism: Rattus norvegicus
Source: Gene Ontology annotations
Aspect: biological process
Evidence codes: IBA biological aspect of ancestor; IDA direct assay; IEA electronic annotation; IMP mutant phenotype; ISO sequence orthology; ISS sequence or structural similarity

The directed movement of zinc(2+) ions from outside of a cell, across the plasma membrane and into the cytosol.

Genes annotated directly (8):
- Slc30a5 (solute carrier family 30 member 5): involved in, ISO
- Slc30a8 (solute carrier family 30 member 8): involved in, IMP PMID:19479076
- Slc39a10 (solute carrier family 39 member 10): acts upstream of or within, ISO | involved in, IBA
- Slc39a11 (solute carrier family 39, member 11): involved in, IBA; ISO
- Slc39a12 (solute carrier family 39 member 12): acts upstream of or within, ISO | involved in, ISO
- Slc39a14 (solute carrier family 39 member 14): involved in, IBA; IEA; ISO
- Slc39a6 (solute carrier family 39 member 6): involved in, ISS; IBA; IEA; ISO
- Slc39a8 (solute carrier family 39 member 8): involved in, IDA PMID:22898811; IBA; IEA; ISO

Genes annotated directly: involved in, IBA (4):
Slc39a2 Slc39a4 Slc39a3 Slc39a5

Identifier: GO:0071578
Synonyms: zinc II ion plasma membrane import; zinc II ion transmembrane import; zinc import; zinc ion import into cell; zinc uptake
Parent terms: is a zinc ion transmembrane transport; is a inorganic cation import across plasma membrane
